NEMO mutation with immunodeficiency
Homo sapiens, Enrichr library Rare Diseases AutoRIF ARCHS4 Predictions

Set type: genes associated with a disease
Resource: https://amp.pharm.mssm.edu/geneshot/

Genes (200):
ACSL1, ADA2, ADAM8, ADCY7, ADGRE2, ADGRE5, ADORA2A, AMPD3, AOAH, AP5B1, APOBR, APOL6, AQP9, ARAP1, ARHGAP25, ARHGAP27, ARHGAP30, ARHGAP4, ARHGAP45, ARRB2, BCL3, C3AR1, C5AR1, CASP4, CCR1,
CCR5, CCRL2, CD14, CD163, CD274, CD4, CD40, CD53, CD68, CDC42SE1, CEBPB, CHST11, CSF1R, CTSS, CTSZ, CYBA, CYBB, CYTH1, CYTH4, DDX60L, DHX58, DOCK2, DOCK8, EFHD2, EHBP1L1,
EHD1, ELF4, ELL, EMILIN2, FCER1G, FCGR2C, FCGRT, FERMT3, FGR, FMNL1, GBP2, GMIP, GPR132, GPR84, GPSM3, GRAMD1A, GRN, HCK, HCLS1, HELZ2, HK3, HLA-A, HLA-B, HLA-E, ICAM1,
IFI30, IFNGR2, IL10RA, IL17RA, IL1RN, IL27, IL6R, IRF1, IRF5, ITGAM, ITGAX, LACTB, LAPTM5, LCP1, LCP2, LGALS9, LILRA6, LILRB1, LILRB2, LILRB3, LILRB4, LILRB5, LITAF, LRRC25, LSP1,
LYN, MAN2B1, MAP2K3, MAPKAPK2, MGAT1, MMP19, MPEG1, MSC, MX2, MYO1F, MYO1G, MYO9B, NCF2, NCF4, NCKAP1L, NFKB1, NFKB2, NFKBIE, NINJ1, NLRC5, NOD2, NPL, OASL, OGFR, OSCAR,
PARP12, PARVG, PFKFB3, PIK3AP1, PIK3R5, PILRA, PIM3, PLAUR, PLCB2, PLEKHO1, PLEKHO2, PPM1M, PPP1R18, PRKCD, PSAP, PTAFR, PTPN6, PTPRC, PTPRE, RAB7B, RASSF5, RELB, RELT, RHOG, RIN3,
RNF19B, RPS6KA1, SAMHD1, SBNO2, SH3BP1, SIGLEC1, SIGLEC9, SIRPA, SLAMF7, SLC15A3, SLC2A6, SLC43A2, SMAP2, SOCS3, SOD2, SPI1, SQOR, STAB1, STAT5A, STAT6, STK40, STX11, STXBP2, TAP1, TBXAS1,
TCIRG1, TEP1, TFEC, TGFB1, THEMIS2, TICAM1, TLR2, TLR8, TMEM127, TNFAIP2, TNFAIP8, TNFRSF14, TNFRSF1B, TNIP1, TOM1, TRAF1, TRIM25, TYMP, TYROBP, UNC93B1, VASP, VAV1, WAS, WIPF1, ZC3H12A
